# Transferrin saturation measurement

Organism: Homo sapiens
Source: Enrichr library DisGeNET
Set type: genes associated with a disease
Resource: https://www.disgenet.org

Genes (15):
- TFR2 (transferrin receptor 2)
- ZDHHC14 (zDHHC palmitoyltransferase 14)
- DTWD2 (DTW motif tRNA-uridine aminocarboxypropyltransferase 2)
- SEPTIN9
- TF (transferrin)
- SORCS2 (sortilin related VPS10 domain containing receptor 2)
- LARGE1 (LARGE xylosyl- and glucuronyltransferase 1)
- POLK (DNA polymerase kappa)
- TMPRSS6 (transmembrane serine protease 6)
- CARMIL1 (capping protein regulator and myosin 1 linker 1)
- FIG4 (FIG4 phosphoinositide 5-phosphatase)
- HFE (homeostatic iron regulator)
- KCNU1 (potassium calcium-activated channel subfamily U member 1)
- LINC02008 (long independently transcribed non-coding RNA 2008)
- G6PD (glucose-6-phosphate dehydrogenase)
